# Al-Gazali Syndrome

Organism: Rattus norvegicus
Source: Rat Genome Database disease ontology annotations
Evidence codes: ISO sequence orthology

Genes annotated directly (1):
- B3galt6 (Beta-1,3-galactosyltransferase 6): ISO from OMIM; ISO from ClinVar PMID:23664117

Identifier: DOID:9000730
Synonyms: ALGAZ
Parent terms: is a syndrome; is a Multiple Abnormalities
